Organism: Candida tropicalis MYA-3404
Source: Gene Ontology annotations
Aspect: cellular component
Evidence codes: IEA electronic annotation

Genes annotated directly (2):
- CKB1: part of, IEA
- CKB2: part of, IEA

GO term: protein kinase CK2 complex
A protein complex that possesses protein serine/threonine kinase activity, and contains two catalytic alpha subunits and two regulatory beta subunits. Protein kinase CK2 complexes are found in nearly every subcellular compartment, and can phosphorylate many protein substrates in addition to casein.
Identifier: GO:0005956
Synonyms: casein kinase II complex
Parent terms: is a intracellular protein-containing complex; is a serine/threonine protein kinase complex
